Cell type: Neuron, Heart muscle
Species: Homo sapiens
Database: CellMarker 2.0
Cell Ontology: CL:0000540
Papers: In Vivo Generation of Post-infarct Human Cardiac Muscle by Laminin-Promoted Cardiovascular Progenitors. Cell reports 2019 (PMID 30893597)
Tissue: Heart muscle
Condition: normal

Marker genes (1):
- NPTX1 (neuronal pentraxin 1): experiment (PMID 30893597)
